Organism: Drosophila melanogaster
Source: Alliance of Genome Resources disease annotations
Evidence codes: IEA electronic annotation

Associated genes (3):
- fdl (fused lobes): implicated via orthology, IEA based on HEXA (Hsa), Hexa (Mmu)
- Hexo1 (Hexosaminidase 1): implicated via orthology, IEA based on HEXA (Hsa), Hexa (Mmu)
- Hexo2 (Hexosaminidase 2): implicated via orthology, IEA based on HEXA (Hsa), Hexa (Mmu)

Disease: Tay-Sachs disease
A GM2 gangliosidosis that is characterized onset in infancy of developmental retardation, followed by paralysis, dementia and blindness, with death in the second or third year of life and has material basis in homozygous or compound heterozygous mutation in the alpha subunit of the hexosaminidase A gene (HEXA) on chromosome 15q23.
Identifier: DOID:3320
Synonyms: amaurotic familial idiocy; B variant GM2 gangliosidosis; deficiency disease hexosaminidase A; Gangliosidosis G(M2), Type I; Gangliosidosis, GM2, type I (B variant); GM2-GANGLIOSIDE ACCUMULATION
Parent terms: is a GM2 gangliosidosis
